Organism: Homo sapiens
Source: MSigDB C2, Enrichment Map gene sets

Genes (19):
AVP, CABIN1, CALM1, CAMK1, CAMK1G, HDAC5, IGF1, IGF1R, INSR, MAP2K6, MAPK14, MAPK7, MYOD1, NFATC1, NFATC2, PIK3CA, PIK3R1, PPP3CA, PPP3CC

Pathway: BIOCARTA_HDAC_PATHWAY
